Disease: diabetic encephalopathy
Species: Rattus norvegicus
Database: Rat Genome Database disease ontology annotations
Description: A brain disease that is characterized by functional impairment of cognition, cerebral signal conduction, neurotransmission and synaptic plasticity, and underlying structural pathology associated with diabetes.
Identifier: DOID:0050850
Synonyms: diabetic encephalopathies
Parent terms: is a Diabetes Complications; is a brain disease
Evidence codes: IEP expression pattern; ISO sequence orthology

Genes annotated directly (8):
- Ager (advanced glycosylation end product-specific receptor): treatment, IEP PMID:23529380; IEP PMID:24291733
- App (amyloid beta precursor protein): treatment, IEP PMID:28885995
- Dusp1 (dual specificity phosphatase 1): IEP PMID:17601561
- Gsk3b (glycogen synthase kinase 3 beta): treatment, IEP PMID:26970304
- Ide (insulin degrading enzyme): ISO PMID:27306699
- Ngf (nerve growth factor): treatment, ISO PMID:23528019; ISO PMID:32681844
- Ngfr (nerve growth factor receptor): treatment, IEP PMID:23528019
- Pparg (peroxisome proliferator-activated receptor gamma): treatment, IEP PMID:24291733
